# progressive familial intrahepatic cholestasis 2

Organism: Homo sapiens
Source: Alliance of Genome Resources disease annotations
Evidence codes: IAGP association of genotype and phenotype; IEA electronic annotation

A progressive familial intrahepatic cholestasis characterized by autosomal recessive inheritance that has material basis in mutation in the ABCB11 gene on chromosome 2q31.

Associated genes (1):
- ABCB11 (ATP binding cassette subfamily B member 11): implicated via orthology, IEA based on abcb11b (Dre) | implicated, IAGP PMID:23758865; IAGP PMID:20447715; IAGP

Identifier: DOID:0070222
Synonyms: BSEP deficiency; PFIC2; progressive familial intrahepatic cholestasis type 2
Parent terms: is a autosomal recessive disease; is a progressive familial intrahepatic cholestasis
